GO term: mitochondrial ADP transmembrane transport
Species: Candida albicans SC5314
Database: Gene Ontology annotations
Description: The process in which ADP is transported across a mitochondrial membrane, into or out of the mitochondrion.
Identifier: GO:0140021
Parent terms: is a ADP transport; is a purine-containing compound transmembrane transport; is a nucleotide transmembrane transport
Aspect: biological process
Evidence codes: IEA electronic annotation

Genes annotated directly (1):
- PET9 (ADP/ATP carrier protein): acts upstream of or within, IEA
